Organism: Homo sapiens
Source: miEAA, miRTarBase mature

microRNAs (15):
hsa-miR-183-3p, hsa-miR-194-5p, hsa-miR-3662, hsa-miR-4272, hsa-miR-4452, hsa-miR-4635, hsa-miR-499a-3p, hsa-miR-499b-3p, hsa-miR-548c-3p, hsa-miR-5692a, hsa-miR-5692b, hsa-miR-5692c, hsa-miR-5697, hsa-miR-802, hsa-miR-944

microRNA set: EPC2
